Organism: Mus musculus
Source: RegNetwork

Targets (13):
- H3f3a (H3.3 histone A)
- Aire (autoimmune regulator)
- Supt6 (SPT6, histone chaperone and transcription elongation factor)
- Pola1 (polymerase (DNA directed), alpha 1)
- Pou5f1 (POU domain, class 5, transcription factor 1)
- Rpa1 (replication protein A1)
- Sox2 (SRY (sex determining region Y)-box 2)
- Supt4a (SPT4A, DSIF elongation factor subunit)
- Pold1 (polymerase (DNA directed), delta 1, catalytic subunit)
- Ctr9 (CTR9 homolog, Paf1/RNA polymerase II complex component)
- Rasd1 (RAS, dexamethasone-induced 1)
- Tfcp2l1 (transcription factor CP2-like 1)
- Nanog (Nanog homeobox)

Regulator: Supt16h (SPT16, facilitates chromatin remodeling subunit)
